Organism: Homo sapiens
Source: Enrichr library CellMarker Augmented 2021
Set type: marker genes of a cell type
Resource: http://biocc.hrbmu.edu.cn/CellMarker/

Genes (125):
CTNNB1, PDPN, CEACAM6, SOX2, HSPA5, PROCR, CXCR1, SALL4, MAF, TFF2, DCLK1, IL6R, AFP, IL3RA, CD44, GLI1, NES, CD27, POU5F1, ASCL1, MAGEA3, CD151, SMO, CD9, CD2,
ITGA6, MSI1, FLOT2, ANPEP, KRT5, GFAP, ABCG2, KRT8, IL1A, LGR5, ITGB3, ABCB5, STAT3, ICAM1, KLF4, ABCB1, PTPRC, PODXL, ASTL, CD47, KIT, NANOG, USP22, FZD3, GJA1,
PIWIL1, MYD88, ENG, DPP4, FCGR2A, ITGB1, EPAS1, MKI67, EGFR, NT5E, CBX3, CD96, KDM5B, MSI2, TLR4, PTCH1, ALDH1A1, CCL1, KRT14, SDC1, LIN28B, CD19, CXCR4, FCGR2B, IFI27,
CASP3, FUT4, FCGR2C, MET, BCL2, HAVCR2, TFRC, EZH2, CD34, NGFR, PTEN, DLL4, PLAUR, MPL, CD38, KRT19, LIN28A, CD14, IL1RAP, EPCAM, PROM1, CDX2, CD7, CD24, FLT1,
MYC, MS4A1, ITGA2, NF2, GLI2, ALCAM, ALDH1B1, ABCA5, ERBB2, TNFAIP3, CX3CR1, CD55, CLEC12A, IL2RA, CX3CL1, PECAM1, TP63, L1CAM, THY1, FOXM1, SOX12, BMI1, AMACR, PON1, KRT18

Gene set: Cancer Stem cell:Undefined
